Organism: Sus scrofa
Source: Gene Ontology annotations
Aspect: biological process
Evidence codes: IEA electronic annotation

Genes annotated directly (1):
- AQP8 (aquaporin 8): involved in, IEA

Further genes annotated to more specific terms (1):
- RHAG (Rh associated glycoprotein)

GO term: methylammonium transport
The directed movement of methylammonium into, out of or within a cell, or between cells, by means of some agent such as a transporter or pore.
Identifier: GO:0015843
Parent terms: is a amine transport; is a one-carbon compound transport
Child terms with annotated genes: methylammonium transmembrane transport (2)
